3-methylglutaconic aciduria type 5
Caenorhabditis elegans, Alliance of Genome Resources disease annotations

A 3-methylglutaconic aciduria that has material basis in homozygous mutation in the DNAJC19 gene on chromosome 3q26.33.

Identifier: DOID:0110000
Synonyms: 3-methylglutaconic aciduria type V; DCMA; DCMA syndrome; dilated cardiomyopathy with ataxia; DNAJC19-related condition; DNAJC19-RELATED DISORDERS
Parent terms: is a autosomal recessive disease; is a cerebellar ataxia; is a 3-methylglutaconic aciduria; is a dilated cardiomyopathy
Evidence codes: IEA electronic annotation

Associated genes (1):
- dnj-21 (Mitochondrial import inner membrane translocase subunit TIM14): implicated via orthology, IEA based on DNAJC19 (Hsa)
